Organism: Homo sapiens
Source: Harmonizome dataset InterPro Predicted Protein Domain Annotations
Set type: protein domain
Association: protein-protein domain associations by sequence similarity to domain signatures
Measurement: association by computational motif search

Genes (12):
CAPN1, CAPN10, CAPN11, CAPN12, CAPN14, CAPN2, CAPN3, CAPN5, CAPN6, CAPN7, CAPN8, CAPN9

Gene list: Peptidase C2, calpain, domain III
Link: https://www.ebi.ac.uk/interpro/entry/IPR022683
